# hsa-miR-6855-5p

Organism: Homo sapiens
Source: DIANA-TarBase v9

Targets supported by HITS-CLIP (48):
- ANKRD12 (ankyrin repeat domain 12)
- ASH1L (ASH1 like histone lysine methyltransferase)
- CASD1 (CAS1 domain sialic acid O acetyltransferase 1)
- CASP3 (caspase 3)
- CDC27 (cell division cycle 27)
- CLIP1 (CAP-Gly domain containing linker protein 1)
- CLUH (CLUH binding protein of NUMT mRNA)
- CPNE6 (copine 6)
- DDB1 (damage specific DNA binding protein 1)
- DDRGK1 (DDRGK domain containing 1)
- DLX1 (distal-less homeobox 1)
- EEA1 (early endosome antigen 1)
- ELAVL1 (ELAV like RNA binding protein 1)
- EP400 (E1A binding protein p400)
- EPHA4 (EPH receptor A4)
- GAPDH (glyceraldehyde-3-phosphate dehydrogenase)
- GSS (glutathione synthetase)
- HELZ (helicase with zinc finger)
- KCTD16 (potassium channel tetramerization domain containing 16)
- KIF21A (kinesin family member 21A)
- KPNB1 (karyopherin subunit beta 1)
- LRRC4B (leucine rich repeat containing 4B)
- MAPK3 (mitogen-activated protein kinase 3)
- MBNL2 (muscleblind like splicing regulator 2)
- MDH2 (malate dehydrogenase 2)
- MYO1B (myosin IB)
- NOVA1 (NOVA alternative splicing regulator 1)
- NRXN2 (neurexin 2)
- PFKFB2 (6-phosphofructo-2-kinase/fructose-2,6-biphosphatase 2)
- PLXNA1 (plexin A1)
- POLR3A (RNA polymerase III subunit A)
- PRICKLE1 (prickle planar cell polarity protein 1)
- RANBP9 (RAN binding protein 9)
- RPH3A (rabphilin 3A)
- SCN8A (sodium voltage-gated channel alpha subunit 8)
- SEZ6L (seizure related 6 homolog like)
- SGIP1 (SH3GL interacting endocytic adaptor 1)
- SIPA1L2 (signal induced proliferation associated 1 like 2)
- SLAIN2 (SLAIN family member 2)
- SLC4A7 (solute carrier family 4 member 7)
- SORCS1 (sortilin related VPS10 domain containing receptor 1)
- SRRM2 (serine/arginine repetitive matrix 2)
- ST8SIA3 (ST8 alpha-N-acetyl-neuraminide alpha-2,8-sialyltransferase 3)
- UBE4A (ubiquitination factor E4A)
- WIPF1 (WAS/WASL interacting protein family member 1)
- WRNIP1 (WRN helicase interacting protein 1)
- XIAP (X-linked inhibitor of apoptosis)
- ZFX (zinc finger protein X-linked)
